recurrent bacterial infections
Homo sapiens, Harmonizome dataset HPO Gene-Disease Associations

Increased susceptibility to bacterial infections, as manifested by recurrent episodes of bacterial infection. (Human Phenotype Ontology, HP_0002718)

Link: http://compbio.charite.de/hpoweb/showterm?id=HP:0002718
Set type: phenotype
Association: gene-phenotype associations by mapping disease genes to disease phenotypes
Measurement: association by data aggregation

Genes (71):
ADA, AICDA, AP3B1, BLNK, BTK, C3, C6, C7, C8B, CD19, CD40, CD40LG, CD79A, CD79B, CD81, CD8A, CFD, CFH, CFI, CIITA, CTSC, CYBA, CYBB, DCLRE1C, DOCK8,
ELANE, EPG5, FERMT3, G6PC3, GATA2, GJB2, HAX1, ICOS, IGHM, IGLL1, IKBKG, IL10RA, IL2RA, ITGB2, JAGN1, LYST, MALT1, MAN2B1, MNX1, MS4A1, NCF1, NCF2, PIK3R1, PNP, PSEN1,
PSENEN, PSTPIP1, RAB27A, RAG1, RAG2, RFX5, RFXANK, RFXAP, RPGR, SLC35A1, SLC37A4, STAT1, STAT3, STIM1, STK4, TBCE, TNFRSF13B, TNFRSF13C, TYK2, UNG, WAS
